Organism: Homo sapiens
Source: Harmonizome dataset GO Cellular Component Annotations 2023
Set type: cellular component
Association: gene-cellular component associations from curated gene annotations
Measurement: association by literature curation

Genes (71):
ABCB11, ARF6, ATG9A, ATG9B, ATP13A3, ATP13A4, ATP9A, B2M, BAIAP3, BOK, CD274, CLIP3, CMTM6, EHD1, EHD2, EHD3, EHD4, ENTREP1, FZD7, GGA3, GRIA1, HFE, HLA-A, HLA-B, HLA-C,
HLA-E, HLA-F, HLA-G, LAMP5, LZTR1, MICALL1, NDRG1, NEU3, NSG1, OPTN, PACSIN2, PDIA3, RAB11A, RAB11B, RAB11FIP3, RAB11FIP4, RAB12, RAB14, RAB17, RAB35, RAB8A, RAB8B, RAC1, RAP2A, RAP2B,
RAP2C, SCAMP1, SCAMP2, SCAMP3, SCAMP4, SCAMP5, SLC30A10, SLC31A1, SLC36A2, SLC39A4, SLC9A3, SLC9A5, SLC9A6, SLC9A7, SLC9A9, SNX18, TPCN1, VAMP3, VAMP8, VTI1B, ZFYVE27

Gene set: recycling endosome membrane
The lipid bilayer surrounding a recycling endosome. (Gene Ontology, GO_0055038)
Link: http://amigo.geneontology.org/amigo/term/GO:0055038
